# ribosome binding (GO:0043022)

Organism: Caenorhabditis elegans
Source: WormEnrichr library GO Molecular Function AutoRIF
Set type: genes linked to the term through PubMed papers that mention both

Genes (46):
ced-13, ced-9, cep-1, daf-12, dao-5, dmd-3, drh-3, eef-1A.2, eftu-2, egl-1, egl-15, ego-1, eral-1, F15E6.3, fbf-1, ftt-2, gld-1, gna-2, hbl-1, ife-1, ife-2, ife-3, ife-4, ife-5, ifg-1,
kin-10, kin-29, kin-3, let-756, lin-14, lin-28, lin-35, lin-41, mab-10, mab-3, mex-3, mrpl-36, nrde-3, pal-1, par-5, rop-1, rps-16, skn-1, smg-4, vgln-1, Y75B12B.1
